histone deacetylase binding
Arabidopsis thaliana, Gene Ontology annotations

Binding to histone deacetylase.

Identifier: GO:0042826
Parent terms: is a enzyme binding
Aspect: molecular function
Evidence codes: IPI physical interaction

Genes annotated directly (1):
- AHL22 (AT-hook motif nuclear-localized protein 22): enables, IPI with HD1 PMID:22442143; IPI with HDA9 PMID:22442143; IPI with HDA6 PMID:22442143
